Geobacillus stearothermophilus: curated Gene Ontology annotations
Source: UniProt-GOA
Evidence codes: EXP inferred from experiment; IDA direct assay; IMP mutant phenotype; IPI physical interaction; ISS sequence or structural similarity; TAS traceable author statement

3'-5' DNA helicase activity (molecular function, GO:0043138)
- pcrA (ATP-dependent DNA helicase PcrA): enables, EXP PMID:10388562; enables, EXP PMID:9592155; enables, EXP PMID:10454638

4 iron, 4 sulfur cluster binding (molecular function, GO:0051539)
- mutY (Adenine DNA glycosylase): enables, IDA PMID:25995449

AMP kinase activity (molecular function, GO:0004017)
- adk (Adenylate kinase): enables, EXP PMID:1554691

ATP binding (molecular function, GO:0005524)
- tyrS (Tyrosine--tRNA ligase): enables, IDA PMID:11401566; enables, IDA PMID:3006039

ATP hydrolysis activity (molecular function, GO:0016887)
- pcrA: enables, EXP PMID:9592155; enables, EXP PMID:10454638; enables, EXP PMID:10388562
- dnaB (Replicative DNA helicase DnaB): enables, EXP PMID:10625492; enables, EXP PMID:12235389

CCA tRNA nucleotidyltransferase activity (molecular function, GO:0004810)
- cca (CCA-adding enzyme): enables, ISS

D-glucose binding (molecular function, GO:0005536)
- nplT (Neopullulanase): enables, IDA PMID:12547200

DNA N-glycosylase activity (molecular function, GO:0019104)
- mutY: enables, IDA PMID:25995449

DNA binding (molecular function, GO:0003677)
- mutY: enables, IDA PMID:25995449

DNA polymerase activity (molecular function, GO:0034061)
- polA (DNA polymerase I): enables, EXP PMID:9016716; enables, EXP PMID:8679703

L-alanine dehydrogenase (NAD+) activity (molecular function, GO:0000286)
- ald (Alanine dehydrogenase): enables, TAS PMID:2340274

L-glutamate N-acetyltransferase activity, acting on acetyl-CoA as donor (molecular function, GO:0004042)
- argJ (Arginine biosynthesis bifunctional protein ArgJ): enables, EXP PMID:10931207

L-glutamate N-acetyltransferase activity, acting on acetyl-L-ornithine as donor (molecular function, GO:0004358)
- argJ: enables, EXP PMID:10931207

L-lactate dehydrogenase (NAD+) activity (molecular function, GO:0004459)
- ldh (L-lactate dehydrogenase): enables, IDA PMID:3580377

L-lysine 6-dehydrogenase activity (molecular function, GO:0050303)
- lysDH (Lysine 6-dehydrogenase): enables, IDA PMID:14766574

L-ribulose-phosphate 4-epimerase activity (molecular function, GO:0008742)
- araD (L-ribulose-5-phosphate 4-epimerase): enables, ISS

N-carbamoyl-L-amino-acid hydrolase activity (molecular function, GO:0050538)
- amaB (N-carbamoyl-L-amino acid amidohydrolase): enables, EXP PMID:9023955; enables, IDA PMID:22904279

NAD binding (molecular function, GO:0051287)
- gap (Glyceraldehyde-3-phosphate dehydrogenase): enables, IDA PMID:18480053; enables, IDA PMID:12569100
- ldh: enables, IDA PMID:2330370; enables, IDA PMID:1731077

acetylxylan esterase activity (molecular function, GO:0046555)
- axe2 (Acetylxylan esterase): enables, IDA PMID:21994937

alanine racemase activity (molecular function, GO:0008784)
- alr (Alanine racemase): enables, EXP PMID:12203980; enables, EXP PMID:12741835; enables, EXP PMID:10079072

alpha,alpha-trehalose phosphorylase activity (molecular function, GO:0047656)
- treP (Alpha,alpha-trehalose phosphorylase): enables, IDA PMID:12400680

alpha-L-arabinofuranosidase activity (molecular function, GO:0046556)
- abfA (Intracellular exo-alpha-(1->5)-L-arabinofuranosidase): enables, EXP PMID:14517232

alpha-amylase activity (molecular function, GO:0004556)
- amyS (Alpha-amylase): enables, EXP PMID:2999073

alpha-galactosidase activity (molecular function, GO:0004557)
- agaA (Alpha-galactosidase AgaA): enables, IDA PMID:16511274; enables, IDA PMID:23012371

arabinan endo-1,5-alpha-L-arabinosidase activity (molecular function, GO:0046558)
- abnB (Intracellular endo-alpha-(1->5)-L-arabinanase): enables, EXP PMID:19505290

calcium ion binding (molecular function, GO:0005509)
- nplT: enables, IDA PMID:12547200

carbamoyl-phosphate synthase (glutamine-hydrolyzing) activity (molecular function, GO:0004088)
- carA (Carbamoyl phosphate synthase arginine-specific small chain): enables, EXP PMID:9370352

cobalt ion binding (molecular function, GO:0050897)
- amaB: enables, IDA PMID:22904279

fumarate hydratase activity (molecular function, GO:0004333)
- fumA (Putative fumarate hydratase class I): enables, ISS

glyceraldehyde-3-phosphate dehydrogenase (NAD+) (phosphorylating) activity (molecular function, GO:0004365)
- gap: enables, ISS

glycerol dehydrogenase (NAD+) activity (molecular function, GO:0008888)
- gldA (Glycerol dehydrogenase): enables, EXP PMID:2493267

identical protein binding (molecular function, GO:0042802)
- mtrB (Transcription attenuation protein MtrB): enables, IPI with UniProtKB:Q9X6J6 PMID:16698553; enables, IPI with UniProtKB:Q9X6J6 PMID:19164760
- sbsB (SLH domain-containing protein): enables, IPI with UniProtKB:Q45664 PMID:22722836
- bstYIR (BstYI): enables, IPI with UniProtKB:Q84AF2 PMID:15893669; enables, IPI with UniProtKB:Q84AF2 PMID:17437717
- nplT: enables, IDA PMID:12547200
- amaB: enables, IPI with UniProtKB:Q53389 PMID:22904279
- dnaB: enables, IPI with UniProtKB:Q9X4C9 (occurs in protein-containing complex) PMID:17947583; enables, IPI with UniProtKB:Q9X4C9 (occurs in protein-containing complex) PMID:18366438

large ribosomal subunit rRNA binding (molecular function, GO:0070180)
- rplK (Large ribosomal subunit protein uL11): enables, IMP PMID:8989327; enables, IMP PMID:9398519

maleate isomerase activity (molecular function, GO:0050076)
- maiA (Maleate isomerase): enables, ISS

manganese ion binding (molecular function, GO:0030145)
- amaB: enables, IDA PMID:22904279
- gpmI (2,3-bisphosphoglycerate-independent phosphoglycerate mutase): enables, IDA PMID:10388626; enables, IDA PMID:10747010

peptidase activator activity (molecular function, GO:0016504)
- mreC (Cell shape-determining protein MreC): enables, IMP PMID:9063975

phosphoenolpyruvate-protein phosphotransferase activity (molecular function, GO:0008965)
- ptsI (Phosphoenolpyruvate-protein phosphotransferase): enables, ISS

phosphoglycerate kinase activity (molecular function, GO:0004618)
- pgk (Phosphoglycerate kinase): enables, EXP PMID:1433299

phosphoglycerate mutase activity (molecular function, GO:0004619)
- gpmI: enables, IDA PMID:10388626; enables, IDA PMID:10747010

protein arginine kinase activity (molecular function, GO:1990424)
- mcsB (Protein-arginine kinase): enables, EXP PMID:30962626

protein binding (molecular function, GO:0005515)
- spoIIAB (Anti-sigma F factor): enables, IPI with UniProtKB:O32728 PMID:10864495; enables, IPI with UniProtKB:O32728 PMID:11955433; enables, IPI with UniProtKB:O32726 PMID:15236958
- pdhC (Dihydrolipoyllysine-residue acetyltransferase component of pyruvate dehydrogenase complex): enables, IPI with UniProtKB:P11959 PMID:18184587; enables, IPI with UniProtKB:P11959 PMID:8805537
- dnaG (DNA primase): enables, IPI with UniProtKB:Q9X4C9 (occurs in protein-containing complex) PMID:15837199; enables, IPI with UniProtKB:Q9X4C9 (occurs in protein-containing complex) PMID:17947583; enables, IPI with UniProtKB:Q9X4C9 (occurs in protein-containing complex) PMID:18366438
- mtrB: enables, IPI with UniProtKB:O31466 PMID:19164760
- pdhD (Dihydrolipoyl dehydrogenase): enables, IPI with UniProtKB:P11961 PMID:18184587; enables, IPI with UniProtKB:P11961 PMID:8805537
- pdhA (Pyruvate dehydrogenase E1 component subunit alpha): enables, IPI with UniProtKB:P21874 PMID:16084384; enables, IPI with UniProtKB:P21874 PMID:19081062
- pdhB (Pyruvate dehydrogenase E1 component subunit beta): enables, IPI with UniProtKB:P21873 PMID:16084384; enables, IPI with UniProtKB:P21873 PMID:19081062
- spoIIAA (Anti-sigma F factor antagonist): enables, IPI with UniProtKB:O32727 PMID:15236958
- O32728 (RNA polymerase sigma factor): enables, IPI with UniProtKB:O32727 PMID:10864495; enables, IPI with UniProtKB:O32727 PMID:11955433
- dnaB: enables, IPI with UniProtKB:Q9X4D0 (occurs in protein-containing complex) PMID:15837199; enables, IPI with UniProtKB:Q9X4D0 (occurs in protein-containing complex) PMID:17947583; enables, IPI with UniProtKB:Q9X4D0 (occurs in protein-containing complex) PMID:18366438

protein homodimerization activity (molecular function, GO:0042803)
- tyrS: enables, IDA PMID:3006039
- nplT: enables, IDA PMID:12547200

purine-specific mismatch base pair DNA N-glycosylase activity (molecular function, GO:0000701)
- mutY: enables, EXP PMID:25995449; enables, EXP PMID:19841264

pyruvate kinase activity (molecular function, GO:0004743)
- pyk (Pyruvate kinase): enables, EXP PMID:15749828; enables, EXP PMID:3711058

rRNA binding (molecular function, GO:0019843)
- rplK: enables, EXP PMID:8989327; enables, EXP PMID:9398519

site-specific DNA-methyltransferase (cytosine-N4-specific) activity (molecular function, GO:0015667)
- bsoBIM (Type II methyltransferase M.BsoBI): enables, ISS

tRNA binding (molecular function, GO:0000049)
- tyrS: enables, IDA PMID:11401566; enables, IMP PMID:11401566

thymidine phosphorylase activity (molecular function, GO:0009032)
- pdp (Pyrimidine-nucleoside phosphorylase): enables, ISS PMID:9924029

transferase activity, transferring alkyl or aryl (other than methyl) groups (molecular function, GO:0016765)
- hepS (Heptaprenyl diphosphate synthase component 1): enables, IDA PMID:7629164
- hepT (Heptaprenyl diphosphate synthase component 2): enables, IDA PMID:7629164

transketolase activity (molecular function, GO:0004802)
- tkt (Transketolase): enables, IDA; enables, ISS

tryptophan-tRNA ligase activity (molecular function, GO:0004830)
- trpS (Tryptophan--tRNA ligase): enables, EXP PMID:26555258

tyrosine-tRNA ligase activity (molecular function, GO:0004831)
- tyrS: enables, EXP PMID:10630994; enables, EXP PMID:1542120; enables, EXP PMID:11023793

xylan alpha-1,2-glucuronosidase activity (molecular function, GO:0033939)
- aguA (Alpha-glucuronidase): enables, IDA PMID:11358519

zinc ion binding (molecular function, GO:0008270)
- araD: enables, ISS

cytoplasm (cellular component, GO:0005737)
- ald: located in, ISS
- abfA: located in, ISS

cytosol (cellular component, GO:0005829)
- ald: located in, ISS

extracellular region (cellular component, GO:0005576)
- amyS: located in, EXP PMID:2999073
- P85513 (Gellan lyase): located in, EXP PMID:16482399

plasma membrane (cellular component, GO:0005886)
- kdpA (Potassium-transporting ATPase potassium-binding subunit): located in, ISS
- mtlA (PTS system mannitol-specific EIICB component): located in, EXP PMID:8824601

protein-containing complex (cellular component, GO:0032991)
- tyrS: part of, IDA PMID:3006039

ribonucleoprotein complex (cellular component, GO:1990904)
- rplK: part of, IMP PMID:8989327; part of, IMP PMID:9398519

L-alanine catabolic process (biological process, GO:0042853)
- ald: involved in, ISS

L-arabinose catabolic process (biological process, GO:0019572)
- araD: involved in, ISS

base-excision repair (biological process, GO:0006284)
- mutY: involved in, IDA PMID:25995449

glucuronoxylan catabolic process (biological process, GO:2000886)
- aguA: involved in, IDA PMID:11358519

menaquinone biosynthetic process (biological process, GO:0009234)
- hepS: involved in, ISS
- hepT: involved in, ISS

protein homooligomerization (biological process, GO:0051260)
- lysDH: involved in, IDA PMID:14766574

protein homotetramerization (biological process, GO:0051289)
- agaA: involved in, ISS
- maiA: involved in, ISS

pyrimidine nucleoside metabolic process (biological process, GO:0006213)
- pdp: involved in, ISS PMID:9924029

raffinose catabolic process (biological process, GO:0034484)
- agaA: involved in, IDA PMID:23012371

regulation of cell shape (biological process, GO:0008360)
- mreC: involved in, ISS

regulation of protein complex stability (biological process, GO:0061635)
- tyrS: involved in, IMP PMID:11401566

regulation of sporulation (biological process, GO:0043937)
- gpmI: involved in, IDA PMID:10388626

stachyose metabolic process (biological process, GO:0033531)
- agaA: involved in, IDA PMID:23012371

trehalose catabolic process (biological process, GO:0005993)
- treP: involved in, IDA PMID:12400680

tyrosyl-tRNA aminoacylation (biological process, GO:0006437)
- tyrS: involved in, IDA PMID:11401566; involved in, IDA PMID:3006039
